negative regulation by virus of viral protein levels in host cell (GO:0046725)
Homo sapiens, miEAA, GO Annotations indirect mature

microRNAs (19):
- hsa-miR-140-5p
- hsa-miR-615-3p
- hsa-miR-155-5p
- hsa-miR-4693-5p
- hsa-miR-203a-3p
- hsa-miR-7158-3p
- hsa-miR-145-5p
- hsa-miR-150-5p
- hsa-miR-501-5p
- hsa-miR-1183
- hsa-miR-203b-3p
- hsa-miR-653-5p
- hsa-miR-450a-5p
- hsa-miR-223-3p
- hsa-miR-605-5p
- hsa-miR-500a-5p
- hsa-miR-34a-5p
- hsa-miR-5009-3p
- hsa-miR-146a-5p
